Organism: Gallus gallus
Source: miRDB v6.0
Method: targets predicted by MirTarget, scored from 50 to 100; a score above 80 is most likely real

Predicted targets, score 80 to 90 (19):
- SLC15A1 (solute carrier family 15 member 1)
- SEC14L1 (SEC14 like lipid binding 1)
- FOXN3 (forkhead box N3)
- VAMP3 (vesicle-associated membrane protein 3)
- TSTD2 (thiosulfate sulfurtransferase like domain containing 2)
- ABAT (4-aminobutyrate aminotransferase)
- TOP1MT (DNA topoisomerase I mitochondrial)
- FAM161A (family with sequence similarity 161 member A)
- GFOD1 (glucose-fructose oxidoreductase domain containing 1)
- CDH11 (cadherin 11)
- PLA2G4EL2 (phospholipase A2 group IVE-like 2)
- EGR1 (early growth response 1)
- TTK (TTK protein kinase)
- GALC (galactosylceramidase)
- TIAL1 (TIA1 cytotoxic granule associated RNA binding protein like 1)
- DMRT2 (doublesex and mab-3 related transcription factor 2)
- BCL7A (BAF chromatin remodeling complex subunit BCL7A)
- EPHA3 (EPH receptor A3)
- LNPK (lunapark, ER junction formation factor)

Predicted targets, score 90 to 100 (4):
ELP4 KLRM1 MIB2 SYN3

Transcript models since retired from RefSeq, score 80 or more (10):
XM_015287741, XM_015287740, XM_015287742, XM_015275975, XM_015276536, XM_004945565, XM_015287743, XM_015288709, XM_015276535, XM_015273097

microRNA: gga-miR-7465-3p
